# GOBP_PEPTIDE_TRANSPORT

Organism: Homo sapiens
Source: MSigDB 2026.2.Hs, GO biological process

peptide transport

Members (245):
AACS, ABAT, ABCA12, ABCB9, ABCC1, ABCC4, ABCC5, ABCC8, ACSL4, ADCY5, ADCY8, ADCYAP1, ADORA1, ADRA2A, ADRA2C, AIMP1, ALDOA, ALOX5, ARRB1, BAD, BAIAP3, BLK, BMAL1, BMP8A, BRSK2,
C2CD2L, CA2, CACNA2D1, CACNG4, CAMK2G, CAMP, CAPN10, CARTPT, CASR, CCL5, CCN3, CD209, CD38, CD74, CDK16, CELA2A, CGA, CHD7, CHGA, CLEC4M, CLOCK, CLTRN, CPLX1, CPLX3, CPT1A,
CRH, CRHBP, CRHR1, CRHR2, CTNS, CYB5R4, DISP1, DOC2B, DRD2, DYNLL1, ECRG4, EDN1, EDN3, EFNA5, EIPR1, ENSA, EPHA5, EXOC3L1, FAM3B, FAM3D, FFAR1, FFAR2, FFAR3, FFAR4, FGA,
FGB, FGG, FOXA2, FOXO1, FSHB, FSHR, G6PC2, GABBR1, GAL, GCG, GCK, GHRH, GHRHR, GHRL, GHSR, GIP, GIPR, GJA1, GLUD1, GNAO1, GNAS, GNAZ, GPER1, GPLD1, GPRC6A,
GRP, HADH, HFE, HLA-DRB1, HNF1A, HNF1B, HNF4A, HTR2C, IFNG, IL10, IL10RA, IL1B, IL6, IL6R, IL6ST, ILDR1, INHBB, INS, IRS1, IRS2, ISL1, ITSN1, JAGN1, JAK2, KCNA5,
KCNB1, KCNJ11, KCNK16, KLF7, LEP, LRRC8A, MAFA, MCU, MFSD1, MGST1, MIDN, MLXIPL, MRGPRE, MTNR1B, MYRIP, NADK, NEUROD1, NHERF1, NKX6-1, NLGN2, NMU, NNAT, NOS2, NPFF, NPY2R,
NR0B2, NR1D1, NR1H4, OSBP, OXCT1, PARK7, PASK, PAX8, PCK2, PDE8B, PDX1, PER2, PICK1, PIM3, PLA2G6, PPARD, PPP3CB, PRKACA, PRKACB, PRKACG, PRKCA, PRKD1, PRKN, PSMD9, PTPRN,
PTPRN2, PYY, RAB11B, RAB11FIP2, RAB11FIP5, RAB1A, RAB3A, RAB8B, RAC1, RAPGEF3, RAPGEF4, RASL10B, RBP4, REST, RFX3, RFX6, RIMS2, RPH3AL, SCT, SELENOT, SIRT3, SIRT4, SIRT6, SLC13A3, SLC15A1,
SLC15A2, SLC15A3, SLC15A4, SLC16A1, SLC25A22, SLC25A39, SLC25A40, SLC26A6, SLC2A2, SLC30A8, SLC8B1, SLC9B2, SNAP25, SNAPIN, SNX19, SOX4, SRI, SRRM3, SSTR5, STX1A, STX4, STXBP4, SYBU, SYT7, TACR2,
TAP1, TAP2, TARDBP, TCF7L2, TFAP2B, TFR2, TM7SF3, TNF, TNFSF11, TOR2A, TRPA1, TRPM4, TRPM5, TUNAR, UCN, UCN3, UCP2, UQCC2, VIP, ZBED6

Exact source: GO:0015833
